# ACVR1

Organism: Homo sapiens
Source: Harmonizome dataset KEA Substrates of Kinases
Set type: kinase
Association: substrate-kinase associations from low-throughput or high-throughput phosphoproteomics data
Measurement: association by data aggregation

activin A receptor, type I. Activins are dimeric growth and differentiation factors which belong to the transforming growth factor-beta (TGF-beta) superfamily of structurally related signaling proteins. Activins signal through a heteromeric complex of receptor serine kinases which include at least two type I ( I and IB) and two type II (II and IIB) receptors. These receptors are all transmembrane proteins, composed of a ligand-binding extracellular domain with cysteine-rich region, a transmembrane domain, and a cytoplasmic domain with predicted serine/threonine specificity. Type I receptors are essential for signaling; and type II receptors are required for binding ligands and for expression of type I receptors. Type I and II receptors form a stable complex after ligand binding, resulting in phosphorylation of type I receptors by type II receptors. This gene encodes activin A type I receptor which signals a particular transcriptional response in concert with activin type II receptors. Mutations in this gene are associated with fibrodysplasia ossificans progressive. [provided by RefSeq, Jul 2008] (NCBI Entrez Gene Database, 90)

Genes (6):
CDK14, NUAK2, IKBKB, SMAD1, NEK8, PAK1

Link: http://www.ncbi.nlm.nih.gov/gene/90
